Factor: Snai2 (snail family zinc finger 2)
Species: Mus musculus
Database: ChIP-Atlas target genes
Method: ChIP-seq peaks within 1 kb of the transcription start site, averaged over public experiments; at most 1,000 genes are listed

Genes ranked by mean peak score (554):
Susd4, Ing3, Scai, Actr3b, Oasl1, Asmt, Grb7, Kdm2a, Mpp7, Mfsd6l, Thra, Grb2, Fam117b, Spred1, Pafah2, Vmn2r4, Arl2, Ddx10, Cep131, Zzz3, Pld2, Wbp2, Gstm1, Vamp1, Gnptab,
Add3, Relt, Cep295, Etv4, Eef2kmt, Clcn4, Smap2, Bhlhe41, Scg3, C1qtnf1, Tex14, Rad51c, Gprc5c, Defb46, Prkce, Meis2, Dcun1d1, Glrx2, Lypd2, Sap18b, Sap18, Nubpl, Jun, Slc6a6, Utp14a,
Kdm5c, Pex39, Stat6, Hook1, Sspn, Or8u10, Ahnak2, Raver1, Stard10, Serpinb8, Ociad2, Kazald1, Or2t45, Taok1, Vac14, Atp1b4, Ankrd6, Det1, Mpped2, Mpc2, Dcaf6, Prickle1, Fhl1, Samm50, Lhpp,
Gabrb2, Or55b10, Siglec15, Nr4a3, Pvr, Tarbp1, Galr2, Fuca2, Nudt7, Ube2l6, Tmem267, Ppa2, Pja1, Camsap3, Ppp2r1b, Nfkbil1, Atp6v1g2, Clcn3, Arhgap24, Atxn2, Prcd, Ablim1, Ralgps1, Kitl, Slc7a6,
Sun1, Ptpn3, Tmem116, Erp29, Zfp619, Ubac1, Scamp2, Yju2, Gramd1c, Qrfpr, Spg21, Tmem144, Ttc1, Milr1, Mrc2, Vps26c, Slc25a16, Npepps, Cntfr, Sema3a, Reg4, Kif2b, Dennd1b, Dach1, Bpifb3,
Lpar5, Morf4l2, Ntrk2, Prr15l, Nectin4, Sack1h, Sertad2, Pfkm, Or1x2, Csf2rb, Cacng3, Ints13, Fgfr1op2, Zdhhc12, Gramd2b, Ssbp2, Zfp623, Grin1, Pcyox1l, Ltb, Reep6, Pcsk4, Cbx7, Tgfb2, Cnot3,
H2bc27, Tgfbr2, Nle1, Lpar3, Grhl3, Cdc14a, A530016L24Rik, Shank2, Map7, Arhgef12, Thnsl1, Enkur, Hapln1, Gm6812, Bsnd, Vps35l, Lsr, Fam187b, Auts2, Adrb1, Nsd2, Ndrg1, Erdr1x, Ecscr, Tpd52,
Slc66a2, H2ac25, Ttc17, Tmem185a, Maml3, Toporsl, Sec14l4, Rab33a, Glis2, Csf2, Ccl26, Apoc2, Rab44, Edc3, Nf2, Rhbdl1, Cand2, Zmiz2, S100a3, Tfap2b, Sipa1l1, Ppp1r14a, Nrip2, Nexmif, Dhx37,
Deup1, Herc6, Slc25a28, Efna4, Arhgap39, Smg7, Nherf1, Krt80, Coq7, Mgrn1, Hspa4l, Fgf1, Ckap2, Tmem165, Nbea, Llgl2, Dctn6, Repin1, Vps16, Pced1a, Flywch1, Ift38, 1700037C18Rik, Vangl1, Synpr,
Scn8a, Prodh, Gphr, Dse, Klhl22, Itga3, Tbkbp1, D630003M21Rik, Zbtb7b, Tmx2, Pick1, Notch3, Med19, Dhodh, Prrt4, Foxk1, Cacnb4, Zfhx2, Timeless, Psg16, Pdzd4, Nek4, Cyfip2, Gjb3, Tmem54,
Tmem184a, Fahd2a, Bbx, Hexim1, Fut1, Wfdc9, Wfdc10, Flacc1, Ccdc181, Srgap3, Lmo7, Hdhd5, Dcps, Tmem134, Lyrm4, Fars2, Aip, Gca, Eppk1, Cmpk2, Ocstamp, Vil1, Snx12, Pdk2, Mtln,
Hpcal4, B3gat1, Chlsn, Sox4, Tesk1, Magi1, Fam167a, Card10, Slc1a6, Bpi, Gjb4, Fads6, Arrdc1, Zfyve9, Htr5b, Aktip, Dixdc1, Clmn, Rab26, Mgat4e, Rassf10, Marchf9, Fbxl14, Nsmaf, Dcdc2b,
Crb3, Cav2, Zfp607b, Tktl2, Nat8, Map3k10, Klre1, Duxbl1, Dip2c, Dffb, Cpeb2, Slco1a7, Lurap1l, Rsad2, Prr5l, Wdcp, Arid5a, Ampd3, Fscn3, Nono, Scnn1b, Rrm2b, Rnf220, Polr2b, Noa1,
Msh3, Magi2, Gpr135, Dhfr, Brs3, Mlycd, Mlph, Myo10, Tspan33, Tfrc, Rassf1, Duoxa2, Duox2, Rasal1, Nhsl3, Lmbrd1, Hsp90ab1, Gm32856, Odc1, Klf10, Birc2, Tor1aip1, Igf2r, Tpm2, Tnni2,
Atmin, Zfp750, Pkd2l2, Trhde, Tmem229a, Sult2b1, Sox5, Prrg1, Pla2g4a, Myh14, Lbx2, Fanci, Elf4, Slc22a5, Mapk13, Sh2b1, Tango2, Arvcf, Dux, Spop, Slco4a1, Azin2, Lrig3, Ifitm2, Golph3l,
Atp1a1, Atf2, Rad51d, H1f3, Dnm1, Cldn3, Zrsr2, Thoc7, Plekho2, Pla2g2c, Pip4p1, Pbx4, Itga6, Ikzf4, Gm4841, Ghr, Fbxl3, Cd3e, Capn7, Bicdl2, Barhl1, Ablim2, Mettl26, Gna14, Ect2,
Pla2g12a, Rarg, Calm1, Gid4, Scd3, Rhbdf2, Gpsm1, Ier5l, Dazap1, Epb41l5, Arhgap32, Upk3a, Shh, Scamp5, Rrh, Rps27l, Rpp40, Rp9, Prss28, Pgbd1, Lrrc4b, Hoxd3, Gnat2, Cntnap3, Cdkl4,
Ccdc14, AB010352, Pabpn1, Cisd3, Msmo1, Mier3, Idua, Dgkq, Slc52a3, Commd9, Ppp4r3b, Rpusd2, Cc2d1a, Brme1, Rars1, Itpka, Pisd, H4c18, H2bc24, H2bc23, H2ac24, H2ac23, Taf3, Polr3gl, Eif5a,
Cdkn1a, Atp1b1, Rgs17, Phc2, Paip1, Mlip, Maob, Krt79, Get1, E030030I06Rik, Ctcfl, AI429214, Lratd2, Hace1, H2bc4, H2ac6, Adamts12, Vps33a, Rasgrp3, Rasa3, Fam193a, Becn1, Spin1, Dennd10, Foxe1,
Tmed4, Atg4d, Slc9a5, Mtg2, Fhod1, Ywhaz, Trpv3, Ralyl, Rabggta, Oxr1, Mturn, Hip1, Grin2a, Gdf2, Cmtr2, Cdh7, Sugp2, Smad5, Armc6, Exoc6, Hes6, Dip2b, Deaf1, Zfp62, H2bc15,
H2ac15, Sfxn3, Smim20, Wwc1, Ubald2, Slc24a3, Haus4, Grm1, Crmp1, Btc, Ap3s2, Mrps18a, H2bc6, Ifi44l, H2bc7, H2ac7, Ebp, Edf1, Zfp827, Dtd2, Lix1l, Slc22a8, Phldb3, Ints9, Hmbox1,
Epb41l4a, B4galt4, Pdgfra, Gbp3, Crls1, Uchl5, Trappc9, Ro60, Rc3h1, Prkar1b, Dnaaf5, Zfp638, Tc2n, Smc5, Triobp, Ahr, Qtman, Zfp664, Ccdc92, Cdh1, Ccnd1, Myod1, Kit, Cdh3, Cdh2,
Cxcr4, Brca2, Zeb1, Pten
